Organism: Drosophila melanogaster
Source: FlyEnrichr library GO Biological Process GeneRIF Predicted zscore
Set type: genes predicted for the term from their co-expression with genes already linked to it

Genes (49):
Lapsyn, Spn42Dd, CLIP-190, foxo, mmy, Nha1, GluRIIA, LpR1, svp, Lpin, for, toc, HDAC6, PGRP-LB, Gba1a, mlt, Mdr50, kermit, Indy, Pdk1, CG6178, jar, dia, mino, Gal,
Vha55, Galphaf, whd, Lerp, Amph, WASp, pHCl-2, mesh, Root, Myo61F, sws, wdp, Pink1, Pdxk, PGRP-LC, speck, Wdr62, mxt, Lip4, eas, Lsd-2, Rift, Treh, Idh

Gene set: cation transport (GO:0006812)
